Organism: Homo sapiens
Source: Enrichr library DSigDB
Set type: genes related to a drug: targets, kinase assay hits, perturbation signatures and literature links
Resource: http://tanlab.ucdenver.edu/DSigDB/DSigDBv1.0/

Genes (15):
CA4 ESR1 CA6 CYP2D6 CYP2C19 CA1 CA14 CYP3A4 CA9 CA2 NR1I2 CA12 CYP2C9 NFE2L2 CYP1A2

Set: coumarin TTD 00007292
